Organism: Rattus norvegicus
Source: Gene Ontology annotations
Aspect: molecular function
Evidence codes: IDA direct assay; IEA electronic annotation; ISO sequence orthology; ISS sequence or structural similarity

Genes annotated directly (10):
- Slc11a2 (solute carrier family 11 member 2): enables, IDA PMID:9242408
- P2rx2 (purinergic receptor P2X 2): enables, IDA PMID:16190872
- Glul (glutamate-ammonia ligase): enables, IDA PMID:21254280
- Ca3 (carbonic anhydrase 3): enables, IEA; ISO
- Gstm1 (glutathione S-transferase mu 1): enables, IDA PMID:7831282
- Cdo1 (cysteine dioxygenase type 1): enables, ISS; IEA; ISO
- Nrg1 (neuregulin 1): enables, ISO
- Ndrg1 (N-myc downstream regulated 1): enables, ISO
- Adi1 (acireductone dioxygenase 1): enables, IEA
- Fhit (fragile histidine triad diadenosine triphosphatase): enables, IDA PMID:11768238

GO term: nickel cation binding
Binding to a nickel (Ni) cation.
Identifier: GO:0016151
Synonyms: Ni binding; nickel binding
Parent terms: is a transition metal ion binding
